# increased protein level

Organism: Schizosaccharomyces pombe
Source: PomBase single-locus phenotype annotations

A cell phenotype in which the amount of protein measured in a cell is higher than normal. Total protein or a specific protein may be affected.

Genes whose perturbation gives this phenotype (40):
- cdc13 (G2/M B-type cyclin Cdc13): cdc13-117 (amino_acid_mutation, Not assayed or wild type, Western blot assay) PMID:2320127
- cdc18 (MCM loader): cdc18+ (wild_type, Overexpression, microscopy) PMID:17690116; cdc18+ (wild_type, Overexpression, gel electrophoresis) PMID:9739083; cdc18-C(1-141) (partial_amino_acid_deletion, Overexpression, gel electrophoresis) PMID:9739083
- cdc2 (cyclin-dependent protein kinase Cdk1/Cdc2): cdc2-33 (amino_acid_mutation, Not assayed or wild type, Western blot assay) PMID:2320127
- cig2 (G1/S-specific B-type cyclin Cig2): cig2+ (wild_type, Overexpression, Flow cytometry data) PMID:12093738; cig2+ (wild_type, Overexpression, Western blot assay) PMID:12093738
- clp1 (Cdc14 family protein phosphatase Clp1): clp1delta (deletion, microscopy) PMID:34133210
- crm1 (karyopherin/importin beta family nuclear export signal receptor Crm1): crm1-809 (amino_acid_mutation, Not assayed or wild type, Western blot assay) PMID:8569688; crm1-119 (unknown, Western blot assay) PMID:8569688; crm1-3R (unknown, Western blot assay) PMID:8569688; 3 more
- cut8 (nuclear proteasome tethering factor Cut8): cut8-563 (amino_acid_mutation, Not assayed or wild type, microscopy) PMID:39473973
- cwf10 (GTPase Cwf10): cwf10-NTE (partial_amino_acid_deletion, Not assayed or wild type, cell growth assay) PMID:24014766
- dis2 (type 1 serine/threonine-protein phosphatase catalytic subunit Dis2): dis2delta (deletion, microscopy) PMID:34133210
- dma1 (mitotic spindle checkpoint ubiquitin ligase Dma1): dma1-I194A (amino_acid_mutation, Not assayed or wild type, microscopy) PMID:29975113; dma1-I194A (amino_acid_mutation, Not assayed or wild type, Western blot assay) PMID:29975113
- dsc1 (ubiquitin-protein ligase E3): dsc1delta (deletion, Western blot assay) PMID:27655872
- dsc2 (Dsc E3 ligase complex subunit Dsc2): dsc2delta (deletion, Western blot assay) PMID:27655872
- dsc3 (protein dsc3): dsc3delta (deletion, Western blot assay) PMID:27655872
- dsc4 (DSC E3 ubiquitin ligase complex subunit Dsc4): dsc4delta (deletion, Western blot assay) PMID:27655872
- fkh2 (DNA-binding forkhead transcription factor Fkh2): fkh2-PESTmut (partial_amino_acid_deletion, Not assayed or wild type, Western blot assay) PMID:22451489
- hhp2 (serine/threonine protein kinase (CK1 family) Hhp2): hhp2delta (deletion, Western blot assay) PMID:24327658
- imp1 (importin alpha family nuclear import signal receptor adaptor Imp1): imp1delta (deletion, microscopy) PMID:39473973
- lsd2 (histone demethylase SWIRM2): lsd2-deltaC (partial_amino_acid_deletion, Not assayed or wild type, Western blot assay) PMID:38181050
- mei2 (RNA-binding protein Mei2): mei2-F644A (amino_acid_mutation, Overexpression, Western blot assay) PMID:33536434
- mmi1 (YTH family RNA-binding protein Mmi1): mmi1delta (deletion, Western blot assay) PMID:33536434; mmi1-Y466F (amino_acid_mutation, Overexpression, Western blot assay) PMID:33536434; mmi1-Y352F (amino_acid_mutation, Overexpression, Western blot assay) PMID:33536434; 1 more
- nda2 (tubulin alpha 1): nda2-noD (amino_acid_mutation, Not assayed or wild type, Western blot assay) PMID:34798057
- nda3 (beta-1 tubulin): nda3-noD (nucleotide_mutation, Not assayed or wild type, Western blot assay) PMID:34798057
- pap1 (DNA-binding transcription factor, oxidative stress-responsive Pap1/Caf3): pap1+ (wild_type, Overexpression, Western blot assay) PMID:1448080
- pat1 (serine/threonine protein kinase Ran1/Pat1): pat1-114 (amino_acid_mutation, Not assayed or wild type, Western blot assay) PMID:22558440
- ppk32 (serine/threonine protein kinase Ppk32): ppk32-AA (amino_acid_mutation, Not assayed or wild type, Western blot assay) PMID:27191590
- pxl1 (paxillin-like protein Pxl1): pxl1-9A-(Cdk1-non-phosphorylatable) (amino_acid_mutation, Overexpression, microscopy) PMID:34133210
- rae1 (nucleoporin Rae1): rae1-167 (unknown, Not assayed or wild type, microscopy) PMID:28545058; rae1-167 (unknown, Not assayed or wild type, Other) PMID:28545058
- rbd2 (rhomboid protease Rbd2): rbd2-G246R (amino_acid_mutation, Overexpression, Western blot assay) PMID:27655872
- rga4 (Rho-type GTPase-activating protein Rga4): rga4+ (wild_type, Overexpression, Co-immunoprecipitation experiment) PMID:18328707; rga4+ (wild_type, Overexpression, Western blot assay) PMID:18328707
- rga7 (Rho-type GTPase-activating protein Rga7): rga7delta (deletion, microscopy) PMID:27385337
- rnc1 (RNA-binding protein Rnc1): rnc1delta (deletion, Western blot assay) PMID:31911490; rnc1(S/T6A) (amino_acid_mutation, Not assayed or wild type, Western blot assay) PMID:31911490; rnc1(m3KH) (amino_acid_mutation, Not assayed or wild type, Western blot assay) PMID:31911490
- rng10 (protein Rng10): rng10(201-750) (partial_amino_acid_deletion, Not assayed or wild type, microscopy) PMID:27385337; rng10delta (deletion, microscopy) PMID:27385337; rng10(1-200) (partial_amino_acid_deletion, Not assayed or wild type, microscopy) PMID:27385337
- rpn12 (proteasome regulatory particle lid subunit RPN12): mts3-1 (unknown, Not assayed or wild type, Western blot assay) PMID:9430640; mts3-1 (unknown, Not assayed or wild type, Western blot assay) PMID:41844616; mts3-1 (unknown, Not assayed or wild type, microscopy) PMID:15933715
- rpt2 (proteasome regulatory particle base subunit RPT2): mts2-1 (unknown, Not assayed or wild type, Western blot assay) PMID:38269097
- rst2 (DNA-binding transcription factor, glucose starvation sensing, Rst2): rst2+ (wild_type, Overexpression, Western blot assay) PMID:29316864
- srw1 (substrate-specific mitotic G1 APC coactivator Srw1/Ste9): srw1+ (wild_type, Overexpression, Western blot assay) PMID:10921876
- tpx1 (thioredoxin peroxidase Tpx1): tpx1delta (deletion, Western blot assay) PMID:22245228
- trx1 (thioredoxin Trx1): trx1delta (deletion, Western blot assay) PMID:22245228
- ubr11 (ubiquitin-protein ligase E3 Ubr11): ubr11delta (deletion, Western blot assay) PMID:28947618
- ump1 (proteasome maturation factor Ump1): ump1-ts (partial_amino_acid_deletion, Not assayed or wild type, microscopy) PMID:39473973; ump1-ts (partial_amino_acid_deletion, Not assayed or wild type, Western blot assay) PMID:39473973; ump1delta (deletion, microscopy) PMID:39473973; 1 more

Further genes annotated to more specific terms (195):
ppr2, nhe1, cut4, cds1, chk1, nrm1, mes1, atg101, pib1, erh1, cmk1, pli1, dus3, SPOM_SPAC1071.09C, cdt2, atg13, pmt3, pab1, spk1, pfd4, sap49, ubp2, cdt1, nuc2, php4,
kin1, rad24, rga6, smn1, rho1, apc15, mob1, tel2, int6, cyr1, hem13, pfd5, rhp6, zhf1, alp7, pkd2, gaf1, gap1, rpn10, fzr2, knk1, ufd1, swi6, pop2, ubc13,
cgs1, rgf1, hht2, fxn1, ubc6, rad25, ppa2, mip1, rec8, gcs1, pfd6, ppr10, cuf2, atg5, cut9, wdr70, rad60, ccr4, atg11, atg14, cta4, SPOM_SPAC12B10.01C, rsv2, hsk1, skp1,
ubp12, mfr1, raf1, rgf2, mub1, tor1, rum1, cdr2, atg17, mad1, sre1, asp1, ubc7, sod1, cut7, clr4, pub1, rfc1, dss1, wis1, ssa2, slp1, ubp15, SPOM_SPCC417.09C, raf2,
slx8, fbh1, sir2, mot2, ufd2, cdc22, ksg1, fzo1, pfd2, bqt3, dnt1, adh1AS, ofd1, gsf1, zfs1, ubp16, cdc48, scm3, ctr4, mbx1, snz1, asf1, ubc4, rpn11, pcn1,
hba1, csk1, fzr3, ync13, sid2, sep1, ubc11, hcs1, dcr1, sla1, pop1, spd2, ssa1, set1, cul4, nrd1, atg9, atb2, alm1, fal1, ubr1, any1, hst4, mts4, yta12,
csn1, cut1, ulp2, mamRNA, cnp3, tbf1, fin1, mrc1, pfd3, ggt1, pim1, atg1803, ace2, loz1, upf1, caf1, sty1, lkh1, atf1, rik1, srk1, pka1, nem1, pyp1, ubc8,
fft3, hsf1, gad8, cdr1, tor2, yhb1, cdc25, atg7, nas6, end4, mas5, hsp104, ddb1, pfd1, cdc10, plb1, snR107, mtf1, byr2, cpc2

Identifier: FYPO:0000836
Parent terms: is a altered protein level; is a increased level of substance in cell
Child terms with annotated genes: increased protein level during cellular response to nitrogen starvation (8); increased protein level during cellular response to pheromone (2); increased protein level during vegetative growth (197); increased protein level during meiosis (10); increased protein level during G0 (1); increased protein level in stationary phase (10); increased protein aggregate level (13)
